Benzodiazepine Receptor Antagonist
Homo sapiens, Enrichr library MAGMA Drugs and Diseases

Set type: genes mapped to variants associated with a trait
Resource: https://github.com/nybell/drugsets/tree/main/DATA/GENESETS

Genes (19):
CYP2C19, GABRA1, GABRA2, GABRA3, GABRA4, GABRA5, GABRA6, GABRB1, GABRB2, GABRB3, GABRD, GABRE, GABRG1, GABRG2, GABRG3, GABRP, GABRQ, NFE2L2, TSPO
